# Abnormal Rectum Morphology MP:0000492

Organism: Mus musculus
Source: Enrichr library MGI Mammalian Phenotype Level 4 2024
Set type: genes associated with a phenotype
Resource: http://www.informatics.jax.org/

Genes (16):
- Raph1 (Ras association (RalGDS/AF-6) and pleckstrin homology domains 1)
- Hoxa13 (homeobox A13)
- Chtop (chromatin target of PRMT1)
- Gdf11 (growth differentiation factor 11)
- Pcsk5 (proprotein convertase subtilisin/kexin type 5)
- Tle4 (transducin-like enhancer of split 4)
- Sall4 (spalt like transcription factor 4)
- Plau (plasminogen activator, urokinase)
- Runx1t1 (RUNX1 translocation partner 1)
- TP63
- Araf (Araf proto-oncogene, serine/threonine kinase)
- Wnt5a (WNT family member 5A)
- Kcnn4 (potassium intermediate/small conductance calcium-activated channel, subfamily N, member 4)
- Tfr2 (transferrin receptor 2)
- Fgfr2 (fibroblast growth factor receptor 2)
- Plg (plasminogen)
